Hoyeraal-Hreidarsson Syndrome
Homo sapiens, Rat Genome Database disease ontology annotations

Identifier: DOID:9001272
Synonyms: cerebellar hypoplasia with pancytopenia; HHS; prenatal growth retardation with progressive pancytopenia and cerebellar hypoplasia
Parent terms: is a X-linked dyskeratosis congenita; is a intellectual disability; is a microcephaly; is a syndrome; is a Fetal Growth Retardation
Evidence codes: EXP inferred from experiment; IAGP association of genotype and phenotype

Genes annotated directly (5):
- DCLRE1B (DNA cross-link repair 1B): IAGP from ClinVar PMID:25741868; IAGP from ClinVar PMID:28492532
- DKC1 (dyskerin pseudouridine synthase 1): IAGP from ClinVar; IAGP from ClinVar PMID:10583221; IAGP from ClinVar PMID:25741868
- POT1 (protection of telomeres 1): IAGP from ClinVar PMID:24686849
- RTEL1 (regulator of telomere elongation helicase 1): IAGP PMID:23959892
- TERT (telomerase reverse transcriptase): EXP from CTD PMID:17785587
